Organism: Danio rerio
Source: Alliance of Genome Resources disease annotations
Evidence codes: IEA electronic annotation

Associated genes (2):
- grhl3 (grainyhead like transcription factor 3): implicated via orthology, IEA based on GRHL3 (Hsa), Grhl3 (Mmu)
- irf6 (interferon regulatory factor 6): implicated via orthology, IEA based on IRF6 (Hsa), Irf6 (Mmu)

Disease: Van der Woude syndrome
A syndrome characterized by the combination of lower lip pits, cleft lip with or without cleft palate and cleft palate alone.
Identifier: DOID:0060239
Synonyms: Cleft lip and-or palate with mucous cysts of lower lip; Lip pit syndrome; LPS; PIT; VDWS
Parent terms: is a syndrome; is a cleft palate; is a Cysts; is a Multiple Abnormalities; is a cleft lip
